mitochondrial DNA depletion syndrome 8A
Mus musculus, Alliance of Genome Resources disease annotations

A mitochondrial DNA depletion syndrome that is characterized by neonatal hypotonia, lactic acidosis, and neurologic deterioration, and has material basis in autosomal recessive inheritance of homozygous or compound heterozygous mutation in the ribonucleotide reductase regulatory TP53 inducible subunit M2B gene on chromosome 8q22.

Identifier: DOID:0080127
Synonyms: mitochondrial DNA depletion syndrome 8A (encephalomyopathic type with renal tubulopathy); mitochondrial DNA depletion syndrome, encephalomyopathic form, with renal tubulopathy, autosomal recessive; mitochondrial myopathy with sensorimotor polyneuropathy, ophthalmoplegia, and pseudo-obstruction; mitochondrial neurogastrointestinal encephalopathy disease; mitochondrial neurogastrointestinal encephalopathy syndrome; MNGIE Disease
Parent terms: is a autosomal recessive disease; is a intestinal pseudo-obstruction; is a syndrome; is a mitochondrial encephalomyopathy; is a Mitochondrial DNA Depletion Syndrome, MNGIE Type
Evidence codes: IEA electronic annotation

Associated genes (1):
- Rrm2b (ribonucleotide reductase M2 B (TP53 inducible)): implicated via orthology, IEA based on RRM2B (Hsa)
